Set: protein localization to ciliary membrane
Species: Homo sapiens
Database: Harmonizome dataset GO Biological Process Annotations 2023
Description: A process in which a protein is transported to, or maintained in, a location within a ciliary membrane. (Gene Ontology, GO_1903441)
Link: http://amigo.geneontology.org/amigo/term/GO_1903441
Set type: biological process
Association: gene-biological process associations from curated gene annotations
Measurement: association by literature curation

Genes (7):
- ARL13A (ARF like GTPase 13A)
- ARL13B (ARF like GTPase 13B)
- ARL3 (ARF like GTPase 3)
- BBIP1 (BBSome interacting protein 1)
- RAB29 (RAB29, member RAS oncogene family)
- RABEP1 (rabaptin, RAB GTPase binding effector protein 1)
- WDR19 (WD repeat domain 19)
